peptide hormone secretion
Canis lupus familiaris, Gene Ontology annotations

The regulated release of a peptide hormone from a cell.

Identifier: GO:0030072
Parent terms: is a peptide secretion; is a hormone secretion; is a nitrogen compound transport
Child terms with annotated genes: insulin secretion (11); growth hormone secretion (2); ghrelin secretion (1); prolactin secretion (1)
Aspect: biological process
Evidence codes: IEA electronic annotation

Genes annotated directly (2):
- EDN1 (endothelin 1): involved in, IEA
- EXOC3L1 (exocyst complex component 3 like 1): involved in, IEA

Further genes annotated to more specific terms (15):
- A0A8I3NNM4
- A0A8I3NW76
- CPLX3 (complexin 3)
- FFAR4 (free fatty acid receptor 4)
- GHRH (growth hormone releasing hormone)
- HNF1A (HNF1 homeobox A)
- HNF1B (HNF1 homeobox B)
- MAFA (MAF bZIP transcription factor A)
- PRKACA (protein kinase cAMP-activated catalytic subunit alpha)
- PTPRN (protein tyrosine phosphatase receptor type N)
- RAB11FIP2 (RAB11 family interacting protein 2)
- RAB1A (RAB1A, member RAS oncogene family)
- RAB3A (RAB3A, member RAS oncogene family)
- SLC30A8 (solute carrier family 30 member 8)
- VIP (vasoactive intestinal peptide)
